Gene set: MP:0001442 decreased grooming behavior
Species: Mus musculus
Database: Enrichr library MGI Mammalian Phenotype 2017
Set type: genes associated with a phenotype

Genes (18):
- CKMT1A
- Ndufs4 (NADH:ubiquinone oxidoreductase core subunit S4)
- Ddo (D-aspartate oxidase)
- En2 (engrailed 2)
- Oxt (oxytocin)
- Cckbr (cholecystokinin B receptor)
- Crhr2 (corticotropin releasing hormone receptor 2)
- Gria2 (glutamate receptor, ionotropic, AMPA2 (alpha 2))
- Drd3 (dopamine receptor D3)
- Selenop (selenoprotein P)
- Espn (espin)
- Brinp1 (bone morphogenic protein/retinoic acid inducible neural specific 1)
- Adcyap1 (adenylate cyclase activating polypeptide 1)
- Cplx2 (complexin 2)
- Grn (granulin)
- Otc (ornithine transcarbamylase)
- Chrna4 (cholinergic receptor, nicotinic, alpha polypeptide 4)
- Cdh23 (cadherin related 23 (otocadherin))
